GO term: carnitine transmembrane transporter activity
Species: Gallus gallus
Database: Gene Ontology annotations
Description: Enables the transfer of carnitine across a membrane. Carnitine is a compound that participates in the transfer of acyl groups across the inner mitochondrial membrane.
Identifier: GO:0015226
Synonyms: vitamin Bt transporter activity
Parent terms: is a quaternary ammonium group transmembrane transporter activity; is a modified amino acid transmembrane transporter activity
Child terms with annotated genes: (R)-carnitine transmembrane transporter activity (2)
Aspect: molecular function
Evidence codes: IEA electronic annotation; ISS sequence or structural similarity

Genes annotated directly (4):
- DDO (D-aspartate oxidase): enables, IEA
- SLC16A9 (solute carrier family 16 member 9): enables, ISS
- SLC22A4 (solute carrier family 22 member 4): enables, IEA
- SLC22A5 (solute carrier family 22 member 5): enables, IEA

Further genes annotated to more specific terms (1):
- SLC6A14 (solute carrier family 6 member 14)
